# Paramyotonia Congenita (disorder)

Organism: Homo sapiens
Source: DisGeNET, all sources
Class: Disease or Syndrome

Score 0.3 or more (1):
- SCN4A (sodium voltage-gated channel alpha subunit 4)

Score below 0.1, mostly text-mined (16):
H19, BAK1, BAX, CCND1, BRAF, CLCN1, CRKL, EPHA3, FN1, IDS, MUC1, TGFB1, TP53BP1, KCNE3, GREM1, MIR18A

UMLS: C0221055
